# Dorsal column nuclei

Organism: Mus musculus
Source: Enrichr library Allen Brain Atlas
Set type: genes expressed above or below the brain average in a brain structure
Resource: http://www.brain-map.org/

Up-regulated or higher (301):
2510039O18Rik, A2m, Abca9, Abcc9, Abhd15, Acbd3, Acot4, Acrbp, Adam32, Adam7, Agr2, Prg3, Aifm2, Als2, Als2cl, Angptl6, Ankrd60, Ankrd61, Dao, Apoa5, Ar, Arhgap29, Arhgap5, Arhgef10, Art5, Asb12,
Asb2, Atg14, Bcan, Bcar1, Bhmt2, Bicdl1, Bivm, Bpifa3, Brca1, Btnl9, C12ORF56, C12ORF73, C16ORF58, C16ORF62, C16ORF86, C1ORF146, C1ORF52, C2cd4a, C3ORF33, C6ORF118, Ca5a, Cabp4, Cacna2d4, Calu, Caprin2,
Casp8ap2, Ccdc42, Ccdc82, Ccl17, Ccr2, Cdc42ep4, Cdcp1, Cdh15, Chm, Chrna1, Chrnb1, Cimip2b, Clec1a, Cln8, Cngb3, Commd8, Crispld2, Cst7, CYP4A22, DEFB116, Dll4, Dmxl1, Dnajc9, Dnmt3b, Dsg3,
Dytn, Eif3f, Emg1, Etv3, F11, Fam107b, Fam163a, Fastkd2, Fgfr4, Foxo4, Fuz, Fyttd1, Fzd6, G6pdx, Gabrr2, Galnt12, Galr1, Gdf10, Gdpd3, Gemin5, Gfus, Ggn, Ghr, Ghrh, Ghsr,
Gjb3, Glipr2, Gpbp1l1, Gpr22, Gpr75, Gpx5, Gsdmd, H3c8, Haus6, Hectd3, Helt, Hif1a, Hmmr, Hmx1, Hoxa2, Hoxa5, Hoxb2, Hoxb5, Hoxc4, Hoxc5, Hoxc6, Ift74, Igfbp3, Il12rb1, Il21,
Il4ra, Ildr1, Ing1, Ints11, Ipo8, Itgax, Itpkb, Itpr2, Jak3, Kat5, Kcna10, Kcna7, Kcnj1, Kcnj13, Kdm5d, Klf1, Klkb1, Lama1, Nrl, Leprot, Lhfpl3, Lhx1, Lig1, LOC100507656, Lrit2,
Lrrc34, Lrrc3c, Lrrc52, Lsp1, Ly6g6c, Mafk, Mavs, Mbd3l1, Mecp2, Mfap5, Mfsd1, Mfsd2b, Mier3, Mis18bp1, Mospd3, Mrpl10, Mrpl22, Msgn1, Mvd, Mybl1, Mybpc3, Mylk, Myom1, Ndrg2, Nfatc2ip,
Nmral1, Nod1, Nus1, Nxt2, Nynrin, Odf1, Olig3, Olr1, Or4k1, Or51e1, Or51s1, Osbpl1a, Otx2, P2rx2, Pabpc4l, Pax7, Pcsk4, Pgpep1l, Phf6, Phgdh, Phkg1, Phox2a, Pigb, Pigx, Pikfyve,
Pkd1l3, Pkd2l2, Pkp1, Plac8, Plekhg2, Plekhn1, Plin2, Plxdc1, Pms1, Poglut1, Poldip3, Ppp2r3c, Prox2, Prps1l1, Prss42, Psmf1, Ptch1, R3hdml, Rasgrp3, Rgs10, Rnf168, Rpusd4, S100a6, S1pr3, SAA2-SAA4,
Samhd1, Scgn, Sdr16c5, Sec31b, Sh2d4a, Sigirr, Sipa1l2, Slc13a2, Slc1a6, Slc23a3, Slc34a2, Sat2, Slc39a11, Slc39a6, Slc6a13, Slc6a16, SLCO1B3, Spag4, Spdya, Spint4, St8sia4, Stil, Stk17b, Stk36, Sumo3,
Taar9, Taf5, Tas2r138, Tas2r146-ps1, Tbc1d4, Tbx3, Tbx6, Tcirg1, Tie1, Tigd4, Timp4, Tlr5, Tmco5a, Tmem190, Tmem192, Tmem225, Tmem247, Tmem39a, Tmem43, Tmem61, Tnc, Tnfsf14, Tnnt2, Trim72, Trpv6,
Tsc1, Tshb, Ttc27, Ttc34, Tyms, Tyw2, Tyw3, Ubfd1, Ubqln2, Vrtn, Vwf, Wdr70, Wfdc8, Wfikkn1, Wif1, Wnt16, Xpnpep2, Xpo5, Xrn1, Ywhaz, Zbtb7c, Zfp341, Zfp846, Zic3, Zscan5b

Down-regulated or lower (300):
Abhd16a, Accs, Acp2, Agpat5, Ahsa1, Akap10, Alas1, Aldh18a1, Alg3, Amacr, Anapc4, Angel2, Anpep, Anxa13, Apip, Arf6, Arhgap24, Arr3, Arsk, Atad1, Atg13, Atp11b, Atp1b1, Rad54l, Aup1,
B3galnt1, Bcl2l10, Bcl2l14, Bcl2l2, Bhlha15, Blk, Bnip2, Brox, Bspry, C11ORF24, C12ORF10, C1ORF54, C5ORF30, Ca4, Capg, Cbx2, Ccdc77, Ccn4, Ccnb1, Ccng1, Cd86, Cdc42ep2, Cenpm, Chac2, Chchd5,
Cinp, Cnot10, Cnot6l, Cog2, Cog8, Col22a1, Commd3, Comt, Coro1a, Cox7a2, Cul2, Cwf19l1, Cybrd1, CYP3A5, Dcaf12, Dcxr, Derl1, Dhx30, Dmbt1, Dnajc4, Dpagt1, Dync1li1, Ebp, Ect2, Eef1g,
Efcab5, Eif2s1, Eif3b, Eif3m, Eif4enif1, Enox1, Enpp3, Epm2aip1, Esco1, Esm1, Exosc10, Exosc7, F2rl1, FAHD2B, Fam110a, Fam20b, Fam98c, Fance, Fanci, Farp2, Fbxo45, Fbxw4, Fermt1, Fis1, Fkbp1a,
Flcn, Fmo1, Fmo2, Gamt, Gast, Gin1, Gna14, Gnpat, Gps1, Grhl1, Gtf2f2, Gtf3c5, Hacl2, Hbs1l, Heatr1, Heatr6, Herc1, Hook2, Hsd17b4, Hsd3b2, Hyal1, Ifit1bl2, Ift38, Igf2bp1, Il1r2,
Isca1, Jam2, Kansl1, Katnal1, Kcnk10, Klhdc4, Kmt5c, Kras, Lect2, Llgl2, Lmbr1, Lrrc40, Lyrm2, Lzic, Matn4, Mcph1, Mdfi, Med27, Med6, Med7, Mepce, Mettl22, Mettl8, Mical2, Miox,
Mnd1, Mgat1, Mpg, Mrpl30, Mrpl36, Mrps16, Mtif2, Mtmr10, Mypn, N4bp2l2, Nans, Nck2, Ndufb11, Nedd4l, Nipal2, Nlrp5, Nme7, Nono, Nop16, Npepps, Nsun4, Nudc, Nudt1, Nup88, Nxnl1,
Nxt1, Orc5, Pa2g4, Padi6, Pafah1b2, Pan3, Pank1, Pank3, Papolg, Pdzd4, Pecr, Pglyrp1, Phf14, Phf23, Picalm, Pigyl, Pkm, Plod2, Plscr1, Plscr3, Poc1a, Poglut2, Proc, Prpf19, Prr12,
Prr9, Psmb8, Pum1, Qpct, Rab17, Rab24, Rab27a, Rabl2, Rars2, Rbm6, Rcc1, Reep3, Rexo2, Rfc4, Rfesd, Riok2, Rmnd1, Rnasek, Rnf141, Rnf180, Rnf2, Rnf8, Rnpc3, Rnpepl1, Rpap2,
Rpe, Rps15, Rps21, Rrp7a, Rsu1, Sar1a, Sav1, Sds, Scly, Sdhaf4, Sdhc, Sec63, Senp6, SERPINA1, Serpinc1, Sfswap, Sgce, Shmt1, Sirt3, Slc15a2, Smc5, Smpd4, Snrnp25, Snrnp70, Snx11,
Spcs1, Spp2, Srpx2, Ssr3, Ssx2ip, Stat6, Stim1, Tapbpl, Tars1, Tbc1d13, Tdrd3, Tex13a, Tgfbr1, Tgm4, Tipin, Tlcd4, Tlr6, Tm9sf1, Tmbim6, Trafd1, Trappc9, Trib2, Trp53rkb, Tspan10, Tspyl1,
Tubg2, Ube2a, Ube2h, Ucp2, Ufsp1, UGT1A3, Uhrf1, Uqcrc2, Vma22, Vps37c, Vti1b, Wdr5, Xpo1, Yipf4, Yipf5, Zfand6, Zfp410, Zfp42, Zfpl1, Zkscan14, Zmynd11, ZNF644, ZNF7, Zscan20, Zswim1
